Relations of Homo sapiens MRPL14 in MSigDB transcription factor motif sets, through Pathway Commons

MRPL14 has its expression controlled by EGR4; ESRRA; LEF1; MAZ; NHLH1; NR3C1; NRF1; REPIN1; RUNX2; SP1; TCF3; TFCP2; ZEB1.